butyryl-CoA catabolic process
Xenopus laevis, Gene Ontology annotations

The chemical reactions a resulting in the resulting in the breakdown of butyryl-CoA.

Identifier: GO:0044580
Synonyms: butyryl-CoA catabolism
Parent terms: is a fatty-acyl-CoA catabolic process
Aspect: biological process
Evidence codes: ISS sequence or structural similarity

Genes annotated directly (1):
- nudt19.L (nudix hydrolase 19 L homeolog): acts upstream of or within, ISS
